Organism: Homo sapiens
Source: Human Reference Atlas ASCT+B tables
Organ: allen brain
References: Siletti, Kimberly et al. 2022. "Transcriptomic diversity of cell types across the adult human brain." bioRxiv. https://doi.org/10.1101/2022.10.12.511898; https://doi.org/10.1101/2022.10.12.511898

Gene markers (3):
- BCHE (butyrylcholinesterase)
- CMTM8 (CKLF like MARVEL transmembrane domain containing 8)
- PDGFD (platelet derived growth factor D)

Cell type: Splat_237, allen brain
Located in: brain
